hsa-miR-3689b
Homo sapiens, Enrichr library TargetScan microRNA 2017

Set type: predicted targets of a microRNA
Resource: http://www.targetscan.org/

Genes (1865):
A1CF AAK1 AASS ABCA13 ABCC6 ABCC9 ABCD3 ABCG4 ABHD10 ABHD2 ABHD5 ABI3BP ABITRAM ABL2 ABLIM1 ACAD9 ACADSB ACAP2 ACBD7 ACER3 ACOT13 ACOT7 ACOX1 ACSL6 ACTC1
ACVR2B ACVRL1 ADAD1 ADAM10 ADAM19 ADAM2 ADAM20 ADAM22 ADAMTS9 ADAMTSL1 ADARB2 ADAT2 ADCY2 ADGRA1 ADGRF2P ADGRF3 ADGRL3 ADGRL4 ADH5 ADI1 ADRB3 AFAP1 AFF4 AFP AGFG1
AGK AGPAT4 AHRR AK4 AKAP11 AKAP12 AKAP13 AKAP19 AKAP5 AKAP9 AKR1B10 AKR1B15 AKR1C3 AKT3 ALCAM ALDH1A3 ALDH2 ALDH3B2 ALG10 ALG2 ALKBH8 ALPK1 ALPK3 ALS2 AMACR
AMDHD1 AMER1 AMN1 AMOTL1 ANAPC7 ANGPT2 ANGPTL3 ANK3 ANKDD1A ANKH ANKRD1 ANKRD12 ANKRD16 ANKRD26 ANKRD28 ANKRD50 ANKRD6 ANO3 ANO5 ANO6 ANTXR1 ANTXR2 ANXA7 AOC2 AOX1
AP1S2 AP1S3 AP3D1 AP3M1 AP4E1 APBA1 APBA2 APBB1 APBB2 APCDD1L APOF APOL2 APOL6 APOOL APP APPL1 AQP4 AREG AREL1 ARGFX ARHGAP18 ARHGAP19 ARK2C ARL1 ARL13A
ARL14 ARL17A ARL4C ARL5B ARL6IP5 ARL6IP6 ARMC10 ARMC8 ARMCX3 ARNT ARPC1A ARPP21 ARRDC2 ARSJ ASAP2 ASB1 ASB13 ASCL3 ASPH ASXL3 ATAD2 ATAD2B ATAT1 ATF7 ATG12
ATG14 ATG4A ATG7 ATL1 ATP2A2 ATP2B2 ATP5MC3 ATP6V1G1 ATPSCKMT ATRX ATXN1 ATXN7 AZIN1 B3GALNT2 B3GNT5 B3GNT9 BACE1 BACE2 BAIAP2L1 BCAP29 BCAT1 BCDIN3D BCL2L1 BCL2L13 BCLAF3
BDP1 BEND6 BEND7 BID BIRC5 BKGD BLOC1S6 BMPR2 BNC2 BNIP3 BOC BPY2 BPY2B BPY2C BRAF BRIX1 BRWD1 BRWD3 BTBD3 BTBD8 BTG1 BTN1A1 C10orf55 C1orf116 C1orf226
C1orf52 C1QTNF3 C1QTNF7 C21orf91 C2CD5 C3orf70 C6orf136 C8orf44-SGK3 C9orf57 CA10 CAB39 CABLES2 CABS1 CACHD1 CACNA1D CACNA1I CACNB4 CADPS2 CALCOCO1 CALD1 CALN1 CAMSAP2 CAND1 CANT1 CARD8
CASQ2 CAT CATSPERT CBFA2T3 CBL CBX5 CCDC144A CCDC191 CCDC30 CCDC88A CCDC91 CCDC93 CCDC97 CCDC9B CCL22 CCN3 CCN4 CCNDBP1 CCNE2 CCNY CCSER1 CD163L1 CD28 CD2AP CD300E
CD300LF CD302 CD46 CD84 CDADC1 CDC14A CDC42BPA CDH2 CDH8 CDH9 CDHR3 CDK19 CDK6 CDKN2AIP CDY1 CDY1B CELF1 CELF2 CELF4 CENPF CENPN CENPP CEP170B CEP78 CEP85L
CERS6 CERT1 CFAP300 CFHR5 CFLAR CFTR CHIC1 CHML CHMP5 CHN1 CHRAC1 CHRNA5 CHRNB3 CHST4 CHTOP CIBAR2 CILK1 CISD2 CLASP1 CLDN10 CLDN12 CLDN4 CLEC1A CLEC2A CLEC2D
CLEC4D CLEC4E CLIC6 CLIP1 CLIP3 CLN8 CLTRN CLUL1 CLVS1 CLXN CLYBL CMC4 CMTM4 CNBP CNGB3 CNOT10 CNOT6 CNOT6L CNR1 CNTLN CNTN3 CNTNAP2 COA5 COCH COG6
COL10A1 COL17A1 COL19A1 COL4A1 COL4A3 COL4A4 COL5A2 COL8A2 COQ10B CORIN COX11 COX19 CP CPED1 CPSF6 CRACD CREB5 CREBRF CRIPT CRISPLD1 CRKL CRLF3 CRTC1 CSDE1 CSNK1G1
CSRNP3 CSRP1 CSTF2T CSTF3 CT45A1 CT45A2 CT45A3 CT45A5 CT45A6 CTCFL CTDSP2 CTDSPL2 CTNNA3 CTU1 CUTC CUX1 CXCL2 CXCL6 CXorf38 CYB5B CYB5R4 CYFIP2 CYLC2 CYP26B1 CYP2B6
CYP39A1 CYP3A4 CYP4A11 CYP7A1 CYTIP DAAM1 DAB2 DAG1 DAPK2 DARS1 DBN1 DBNDD1 DCAF10 DCAF11 DCAF17 DCBLD2 DCDC1 DCLK3 DCP2 DCUN1D2 DCUN1D5 DDA1 DDAH1 DDHD1 DDX3Y
DELE1 DENND5B DESI2 DGKI DHRS12 DHX38 DHX40 DICER1 DIDO1 DIO2 DIP2A DIP2C DIRAS2 DIS3 DLAT DLGAP1 DLGAP2 DLGAP4 DMRT2 DNAAF9 DNAI4 DNAJB14 DNAJB9 DNAJC13 DNAJC25
DNAJC28 DNAJC30 DNAJC5 DNAJC5G DNASE2B DNM3 DNMT3A DOK5 DOK6 DPH3 DPH6 DPP4 DPT DPYSL2 DRAXIN DRC1 DRC4 DRP2 DSC2 DSCAM DSEL DSG1 DSG2 DTNA DTWD1
DTX4 DUSP3 DUSP4 DYNC1LI2 DYNLT5 DZIP1 DZIP3 E2F5 E2F6 EBAG9 EBF1 EBF3 EDNRA EDNRB EEA1 EFHC1 EFHC2 EFNA5 EFNB2 EFR3A EGFL6 EGFR EGLN3 EIF2S1 EIF2S3
EIF4E EIF4E3 ELAPOR2 ELK3 ELK4 ELL2 ELOVL7 EML4 EMP1 EMX2 ENAM ENC1 ENOSF1 ENOX2 ENPP6 ENSA ENTPD1 ENTPD7 ENY2 EPB41L4B EPG5 EPHA3 EPHA4 EPHA7 EPHB2
EPN3 ERC1 ERCC4 ERMAP ERMN ERMP1 ERO1A ESCO2 ESRRG ESYT2 ETV1 EVC2 EXOC5 EYA3 EYA4 EYS F2RL2 F8 F9 FADS1 FAM107A FAM111A FAM111B FAM114A2 FAM117B
FAM133A FAM149B1 FAM163A FAM169A FAM171A1 FAM171B FAM20A FAM234B FAM3C FAM76A FAS FBN2 FBXO33 FCF1 FCRL2 FERRY3 FEV FFAR4 FGD6 FGF14 FGL2 FHDC1 FHIP1A FHL5 FILIP1
FKBP5 FKTN FLRT3 FLVCR1 FNBP4 FNDC3A FNDC3B FNDC4 FOXI1 FOXJ3 FOXK1 FOXK2 FOXL2NB FOXN2 FOXN3 FOXO1 FOXO3 FOXP1 FOXP2 FRAS1 FREM2 FSD1L FUNDC1 FUT2 FUT9
FYB2 FZD1 FZD2 FZD3 FZD7 G3BP2 G6PC1 GABPAP1 GABRB2 GABRB3 GABRR1 GALNT1 GALNT2 GALNT4 GALNT7 GART GBP4 GBP6 GCC2 GCG GCNT1 GCNT2 GDAP1 GDAP2 GFM2
GFPT1 GHDC GIMAP1 GIMAP8 GINS3 GJC1 GLDN GLG1 GLI3 GLRA2 GLRA4 GLRB GLS GLUD1 GLUL GLYAT GMNC GNA13 GNAI1 GNAT1 GNB4 GNE GNG2 GNPNAT1 GNPTAB
GNRHR GOLT1A GOPC GORAB GPAM GPATCH11 GPATCH8 GPBP1L1 GPC4 GPM6B GPR137C GPR180 GPR26 GPR85 GPRIN3 GREM1 GREM2 GRIA1 GRIA4 GRIN2A GRM1 GSAP GSDMA GTF2I GTF3C3
GTPBP3 GUCY1A2 GXYLT1 GZF1 H2BC21 HABP2 HACE1 HAS2 HBS1L HCN1 HDAC9 HDGF HELZ HERC3 HEYL HGF HGSNAT HHLA2 HIF1AN HIGD1A HJV HLA-DMA HLA-E HLA-F HLF
HMBOX1 HMGA2 HMGB3 HMGCS1 HNF4G HNMT HNRNPA0 HNRNPDL HNRNPU HOMER1 HOXB9 HOXD8 HP1BP3 HPS3 HS6ST3 HSF5 HSPA13 HSPA1L HTRA4 HTT HUNK HUS1 HVCN1 HYCC1 HYCC2
HYDIN HYLS1 IBSP IDI1 IER5L IFI44L IFT70A IGF1 IGF1R IGF2BP2 IGF2BP3 IGFBP7 IHO1 IKZF2 IKZF3 IL10RB IL17RD IL20RA IL24 IL5RA IMPG2 ING5 INO80D INSC INSIG2
INSL5 INTS2 INVS IPCEF1 IPMK IPO9 IQCH IQSEC2 IQSEC3 IRAK1 IRAK3 IREB2 IRF2BP2 ISY1-RAB43 ITCH ITGA2 ITGA4 ITGB3 ITIH5 ITM2A ITM2B ITPR2 ITPRID2 ITPRIPL2 ITSN1
JAKMIP3 JCAD JMY KANSL1L KBTBD11 KBTBD2 KBTBD8 KCMF1 KCNA3 KCND2 KCNE3 KCNIP4 KCNJ12 KCNJ18 KCNJ3 KCNJ5 KCNJ5-AS1 KCNK10 KCNK17 KCNK5 KCNMA1 KCNMB2 KCTD16 KCTD18 KDELR2
KDM4C KDM5A KHK KIAA0232 KIAA0319 KIAA0408 KIAA0513 KIAA0753 KIAA1210 KIDINS220 KIF11 KIF1B KIF21B KIF24 KITLG KL KLF10 KLF12 KLHDC1 KLHDC8A KLHL14 KLHL25 KLHL28 KLHL29 KLHL36
KLHL4 KLHL6 KLK3 KLK7 KLRC4 KMO KMT2A KMT5B KPNA3 KPNA4 KRR1 KRTAP1-1 KRTAP4-2 KSR2 KTI12 KY L3HYPDH LACC1 LAMA4 LAMP2 LAMTOR3 LANCL2 LANCL3 LCORL LDLRAD2
LDLRAD3 LEP LGALS8 LGI1 LGI2 LGSN LHFPL2 LHFPL3 LHFPL5 LIFR LIMA1 LIN28B LINC00598 LINC01565 LINC02872 LINC02908 LINC03040 LIPA LIX1 LMBR1 LMO4 LNPK LNX2 LONRF1 LONRF2
LOX LPAR1 LPCAT2 LPGAT1 LPP LRAT LRATD1 LRATD2 LRFN5 LRIF1 LRP2 LRP4 LRP6 LRP8 LRRC1 LRRC32 LRRC8D LRRTM3 LSAMP LSM14A LTN1 LUZP2 LY75-CD302 LYN LYPD5
LYRM7 LYST LZTFL1 LZTS1 MAB21L1 MAEA MAML3 MAP1LC3B MAP2K4 MAP3K13 MAP3K21 MAP3K9 MAPK14 MAPK9 MARCHF1 MAVS MBD2 MBL2 MBNL3 MBP MCC MCFD2 MCM3 MCM4 MCMBP
MCPH1 MCTS1 MDFIC MDM2 MECP2 MECR MED13 MED4 MEF2C MEGF10 MEGF6 MEGF9 MFN2 MICAL3 MICU1 MID1 MID2 MIER1 MIMS1 MINAR1 MINDY2 MIPOL1 MIS18A MKLN1 MLH3
MMACHC MME MMP25 MMUT MN1 MOB1A MOB1B MOB4 MOCS3 MOSMO MPEG1 MPHOSPH6 MPP3 MPP7 MPPED2 MPRIP MPZL2 MRE11 MRPL19 MRPL22 MRPL34 MRPL36 MRPS14 MRPS18B MRPS25
MRRF MRS2 MRTFB MSANTD2 MSL1 MSRB2 MSTN MTCL1 MTCL3 MTHFD2L MTMR12 MTMR6 MTMR7 MTPAP MUC17 MYCBP MYCBP2 MYH11 MYO10 MYO5A MYO6 MYO7A MYOCD N4BP2L1 NAA30
NAA38 NAA50 NAIF1 NALCN NALF1 NANOS1 NAPB NAPEPLD NBPF11 NBPF14 NBPF15 NCAPG NCKAP1 NCKAP5 NCMAP NCOA2 NCOA4 NCOA7 NDC1 NDST1 NDUFAF5 NDUFAF7 NDUFB6 NEBL NEDD1
NEDD4L NEDD9 NEGR1 NEK11 NETO1 NEUROD1 NEUROD6 NEXMIF NF1 NFASC NFAT5 NFE2L3 NFYA NGEF NHLRC2 NHLRC4 NIBAN1 NID1 NID2 NIPAL3 NIPBL NKAPD1 NLGN1 NLGN4X NLGN4Y
NLN NLRP1 NMUR1 NOLC1 NOP58 NOS1AP NOTCH2 NOXRED1 NPAS3 NPC1L1 NPEPPS NR3C1 NR5A2 NRG1 NRXN1 NSD2 NSFL1C NSL1 NSMAF NTRK2 NUBPL NUDT16 NUDT9 NUTM2D NUTM2G
NXPE3 NXT2 OAS3 OASL OCLN OCRL ONECUT2 OPA1 OPCML OPHN1 OR2H1 ORAI2 ORC2 ORC3 ORC4 OSBPL3 OSBPL6 OSBPL8 OSGIN2 OSMR OSTC OSTM1 OTOGL OTUD1 OTUD4
OTULINL OVOL1 P2RY13 P4HA1 PABPC5 PAFAH1B1 PAG1 PALM2AKAP2 PAPOLA PAPOLG PAPPA PARD6G PARM1 PARP15 PARP3 PARPBP PATJ PAX7 PBX1 PBX3 PCBD1 PCDH10 PCDH11X PCDH11Y PCDH12
PCDHA1 PCDHB12 PCDHB7 PCDHGA7 PCDHGA8 PCGF3 PCGF5 PCK2 PCLO PCMTD1 PCSK1 PDCD2 PDCD6IP PDCL3 PDE10A PDE11A PDE4D PDE7B PDP1 PDS5A PDS5B PDSS2 PDZD2 PEAK1 PEG3
PET117 PEX19 PFKFB2 PFKM PGM2L1 PGM3 PGM5 PHC3 PHF14 PHF20L1 PHF21B PHIP PHOX2A PHTF2 PI15 PIGA PIGB PIGM PIK3C2A PITPNA PITX2 PIWIL2 PKIA PKN2 PKP2
PLA2G1B PLAC4 PLAC8 PLCB1 PLCB4 PLEKHA3 PLEKHA8 PLEKHM3 PLIN1 PLIN5 PLN PLVAP PMFBP1 PMP2 PMPCB PNKD PNPT1 POC1B POC1B-GALNT4 POLR2F POTEM POU2F1 PPARA PPFIA1 PPIL6
PPIP5K1 PPM1A PPM1B PPM1K PPP1CB PPP1R21 PPP1R9A PPP1R9B PPP2R2C PPP2R3A PPP3R2 PRDM16 PRG4 PRH2 PRKACB PRKCB PRMT2 PROS1 PRPF40A PRR27 PRRG1 PRRX1 PRSS16 PRTG PRUNE2
PSD3 PSMA2 PSMA8 PSMD5 PSME3 PSMF1 PTBP3 PTCH1 PTCH2 PTCHD4 PTER PTGER3 PTGFR PTGR3 PTGS2 PTH2R PTHLH PTPN14 PTPN2 PTPRC PTPRJ PTPRR PTPRT RAB11A RAB11FIP1
RAB25 RAB27A RAB2B RAB3B RAB43 RAB5C RABGEF1 RABIF RAD17 RAD54B RALA RALBP1 RANBP6 RAP1B RAP2A RAP2C RAPGEF5 RAPGEF6 RASAL2 RASGRP3 RASSF2 RASSF4 RASSF6 RASSF8 RBFA
RBFOX1 RBFOX2 RBL1 RBM41 RBPJ RBPMS RCAN3 RCBTB1 REEP3 REPS2 REST RETREG1 REV3L RFC5 RFPL2 RFX4 RGL1 RGL2 RGPD4 RGPD5 RGPD6 RGPD8 RGS13 RGS18 RGS21
RGS4 RHBDD1 RHBDF2 RHOBTB3 RHOQ RIC8B RICTOR RILPL1 RIMKLB RIMS4 RINL RIOK2 RIOK3 RLIM RNASE4 RNF111 RNF138 RNF168 RNF180 RNF2 RNF34 RNF7 RNGTT RNLS ROBO2
ROCK1 ROCK2 ROR1 RPAIN RPAP3 RPL31 RPP38-DT RPRD1A RPS6KA3 RPS6KA6 RPS6KB1 RPS6KL1 RPUSD4 RRAS2 RRM2B RSBN1 RSU1 RTL3 RUFY2 RUFY3 RUMY1 RUMY2 RUMY4 RUNX1 RUNX1T1
RYK SALL1 SAMD8 SAMTOR SAP30L SAR1B SASH1 SATB1 SATB2 SAV1 SBSPON SC5D SCAF11 SCAI SCAMP1 SCN11A SCN1A SCN2A SCN3B SCN9A SCO1 SCP2 SCUBE3 SCYL3 SDC3
SDHC SEC14L5 SEC61A1 SEC62 SECISBP2L SELENOP SEMA4G SENP5 SENP7 SEPTIN10 SEPTIN11 SEPTIN4 SERPINB9 SERTAD2 SESTD1 SETBP1 SETD7 SF3A1 SFRP2 SFXN2 SGCD SGK3 SGMS2 SGTB SH3GL3
SH3GLB1 SH3PXD2B SH3YL1 SHANK2 SHE SHISA9 SHPK SHROOM4 SIGLEC5 SIGMAR1 SIK3 SIRPB1 SIRT5 SIX4 SKA3 SKAP2 SLC11A2 SLC12A5 SLC13A1 SLC14A1 SLC15A1 SLC16A1 SLC16A9 SLC17A4 SLC17A5
SLC17A6 SLC1A2 SLC1A4 SLC22A23 SLC24A1 SLC24A2 SLC25A3 SLC25A30 SLC25A33 SLC25A40 SLC25A42 SLC26A2 SLC2A1 SLC2A10 SLC2A12 SLC2A13 SLC30A7 SLC35B2 SLC35F2 SLC35F5 SLC38A1 SLC38A4 SLC39A6 SLC39A7 SLC39A8
SLC40A1 SLC43A3 SLC44A5 SLC46A2 SLC47A1 SLC49A4 SLC4A8 SLC5A7 SLC60A1 SLC66A1LP SLC6A14 SLC6A15 SLC6A19 SLC6A8 SLC7A11 SLC7A6 SLC7A7 SLC7A8 SLC9B2 SLC9D1 SLCO1A2 SLCO1C1 SLITRK3 SLK SLMAP
SMAD2 SMAD3 SMAD4 SMAD5 SMAD9 SMARCC1 SMARCE1 SMG7 SMIM8 SMOC1 SMYD1 SNED1 SNX1 SNX13 SNX16 SNX9 SOAT1 SORBS3 SOWAHD SOX1 SOX17 SOX6 SOX7 SP100 SP110
SP4 SPA17 SPAG1 SPAG16 SPAG6 SPART SPATA12 SPATA13 SPATA31D3 SPATA31D4 SPATA6 SPATA6L SPCS2 SPDL1 SPIDR SPIN1 SPIN4 SPINDOC SPMIP4 SPRED1 SPTB SPTLC2 SRD5A3 SRGAP1 SRSF10
SRSF8 SRXN1 SSBP2 SSH2 SSPN SSR1 SSR3 ST6GAL2 ST6GALNAC3 ST8SIA3 ST8SIA4 STAC STAG2 STARD13 STARD7 STATH STEAP4 STK26 STRBP STRN STS STX17 STX18 STX2 STXBP4
SUFU SUN1 SUPT16H SUPT7L SUZ12 SV2B SVEP1 SYK SYNCRIP SYNGR3 SYNJ1 SYNPO SYNPO2 SYNPR SYT1 SYT14 SYT4 TAF4B TAF5L TAF8 TANC2 TANGO6 TAOK1 TASOR TBC1D2B
TBC1D4 TBC1D5 TBC1D8B TBX5 TCEAL8 TCF19 TCF23 TCF3 TCFL5 TCOF1 TENM1 TENT4A TENT5D TES TET1 TET3 TFRC TGFA TGFBI TGM4 TGS1 THAP9 THRB THSD7A THUMPD2
TIGAR TIMM23 TIMP3 TIPRL TKFC TLCD4 TLE2 TLL2 TLN2 TLR3 TLR4 TLR7 TM2D2 TM4SF20 TM9SF1 TMA16 TMBIM1 TMCC3 TMCO1 TMED10 TMEFF2 TMEM106B TMEM130 TMEM132B TMEM132C
TMEM135 TMEM150C TMEM181 TMEM192 TMEM196 TMEM200A TMEM203 TMEM215 TMEM229A TMEM245 TMEM252 TMEM255A TMEM260 TMEM41B TMEM47 TMEM70 TMEM86A TMEM8B TMF1 TMPRSS11D TMTC1 TMTC3 TNFAIP1 TNFRSF9 TNFSF10
TNFSF14 TNKS TNKS2 TNRC6B TOR1AIP2 TOR1B TOX4 TP53INP1 TP53RK TPD52 TPR TPRX1 TRA2A TRAF6 TRANK1 TRAPPC6B TRERF1 TRHDE TRIB1 TRIM33 TRIM48 TRIM5 TRIM55 TRIM58 TRIM66
TRIO TRIP11 TRIP13 TRMT5 TRMT9B TRNT1 TROAP TRPC1 TRPC3 TRPM7 TRPS1 TSBP1 TSC22D1 TSC22D2 TSEN15 TSHR TSHZ2 TSPAN7 TSPYL1 TSPYL4 TTC19 TTC39A TTC9 TTF2 TTLL12
TTN TWF1 TXLNG TXNDC9 TYRP1 TYW1B UBA5 UBA6 UBE2H UBE2V2 UBE4A UBL4B UBLCP1 UBQLN4 UBR2 UBR5 UCP3 UGCG UGDH UGGT1 UNC13C UNC5C UNC80 UPK1B URGCP
USF3 USP21 USP25 USP31 USP47 USP6NL UTP14C UTS2B VAMP1 VAMP2 VANGL1 VAPA VASH2 VAT1L VCPIP1 VGLL3 VNN1 VPS53 VSIG1 VSIG10L VSTM2A VSTM4 VTI1A VWA3B VWA5A
WARS2 WASF3 WDFY1 WDFY2 WDR17 WDR20 WDR72 WFDC5 WFDC8 WIPF2 WLS WNT16 WNT5A WNT7B WWC3 XK XKR6 XPO4 XPR1 XRCC5 XRN1 XRRA1 XTBD1 YAF2 YEATS2
YIPF5 YOD1 YPEL2 YTHDF3 YWHAQ ZBED3 ZBTB1 ZBTB14 ZBTB20 ZBTB39 ZBTB41 ZBTB7C ZBTB8A ZBTB8B ZC3H11A ZC3H14 ZCCHC24 ZCCHC8 ZDHHC15 ZDHHC2 ZDHHC23 ZFHX4 ZFP14 ZFP90 ZFX
ZFY ZFYVE16 ZHX3 ZIC1 ZIM3 ZKSCAN8 ZMAT3 ZMYM2 ZMYND11 ZNF100 ZNF107 ZNF117 ZNF148 ZNF169 ZNF181 ZNF185 ZNF197 ZNF2 ZNF208 ZNF215 ZNF230 ZNF234 ZNF24 ZNF248 ZNF250
ZNF257 ZNF264 ZNF277 ZNF280D ZNF285 ZNF286A ZNF286B ZNF304 ZNF317 ZNF320 ZNF367 ZNF382 ZNF397 ZNF398 ZNF430 ZNF431 ZNF44 ZNF440 ZNF441 ZNF470 ZNF480 ZNF483 ZNF492 ZNF493 ZNF506
ZNF510 ZNF512 ZNF519 ZNF528 ZNF529 ZNF549 ZNF561 ZNF562 ZNF566 ZNF569 ZNF587 ZNF595 ZNF608 ZNF649 ZNF654 ZNF677 ZNF678 ZNF681 ZNF69 ZNF695 ZNF708 ZNF711 ZNF714 ZNF737 ZNF75A
ZNF776 ZNF783 ZNF80 ZNF805 ZNF813 ZNF814 ZNF845 ZNF98 ZPLD1 ZSCAN23 ZSCAN26 ZSCAN30 ZSWIM5 ZXDC ZYG11B
